# very-long-chain enoyl-CoA reductase activity

Organism: Macaca mulatta
Source: Gene Ontology annotations
Aspect: molecular function
Evidence codes: IBA biological aspect of ancestor; IEA electronic annotation

Catalysis of the reaction: a very-long-chain 2,3-saturated fatty acyl-CoA + NADP+ = a very-long-chain (2E)-enoyl-CoA + H+ + NADPH. This reaction is the fourth (reduction) step of the four-step fatty acid elongation cycle in the endoplasmic reticulum that extends fatty acids of C-16 or longer with an additional 2-C unit.

Genes annotated directly (2):
- TECR (trans-2,3-enoyl-CoA reductase): enables, IEA; IBA
- TECRL (trans-2,3-enoyl-CoA reductase like): enables, IBA

Identifier: GO:0102758
Parent terms: is a oxidoreductase activity, acting on the CH-CH group of donors, NAD or NADP as acceptor
